Chaetodipus nelsoni: curated Gene Ontology annotations
Source: UniProt-GOA
Evidence codes: ISS sequence or structural similarity

mitochondrial inner membrane (cellular component, GO:0005743)
- MT-CYB (Cytochrome b): located in, ISS
